Disease: Brugada syndrome 9
Species: Homo sapiens
Database: Alliance of Genome Resources disease annotations
Description: A Brugada syndrome that has material basis in heterozygous mutation in the KCND3 gene on chromosome 1p13.
Identifier: DOID:0110226
Synonyms: BRGDA9
Parent terms: is a Brugada syndrome; is a autosomal dominant disease
Evidence codes: IAGP association of genotype and phenotype

Associated genes (1):
- KCND3 (potassium voltage-gated channel subfamily D member 3): implicated, IAGP
